GO term: mRNA guanylyltransferase activity
Species: Mus musculus
Database: Gene Ontology annotations
Description: Catalysis of the reaction: GTP + (5')pp-Pur-mRNA = diphosphate + G(5')ppp-Pur-mRNA; G(5')ppp-Pur-mRNA is mRNA containing a guanosine residue linked 5' through three phosphates to the 5' position of the terminal residue.
Identifier: GO:0004484
Synonyms: GTP:mRNA guanylyltransferase activity
Parent terms: is a RNA guanylyltransferase activity
Aspect: molecular function
Evidence codes: IBA biological aspect of ancestor; IDA direct assay; IEA electronic annotation; ISO sequence orthology; ISS sequence or structural similarity

Genes annotated directly (1):
- Rngtt (RNA guanylyltransferase and 5'-phosphatase): enables, IDA (part of 7-methylguanosine mRNA capping) PMID:9371772; IEA; ISS; IBA; 1 more
